microRNA set: Lymphoma t-cell cutaneous
Species: Homo sapiens
Database: miEAA, MNDR precursor

microRNAs (3):
- hsa-mir-155
- hsa-mir-150
- hsa-mir-126
